negative regulation of exocytosis
Rattus norvegicus, Gene Ontology annotations

Any process that stops, prevents, or reduces the frequency, rate or extent of exocytosis.

Identifier: GO:0045920
Synonyms: down regulation of exocytosis; down-regulation of exocytosis; downregulation of exocytosis
Parent terms: is a regulation of exocytosis; is a negative regulation of secretion by cell
Regulates: negatively regulates exocytosis
Child terms with annotated genes: negative regulation of regulated secretory pathway (32); negative regulation of constitutive secretory pathway (1); negative regulation of exosomal secretion (4)
Aspect: biological process
Evidence codes: IBA biological aspect of ancestor; IDA direct assay; IEA electronic annotation; ISO sequence orthology; ISS sequence or structural similarity

Genes annotated directly (4):
- Anxa1 (annexin A1): involved in, ISS; ISO
- Il1rapl1 (interleukin 1 receptor accessory protein-like 1): involved in, IDA PMID:17502602; IBA; ISO
- Snca (synuclein alpha): involved in, IEA; ISO
- Tcp11 (t-complex 11): involved in, ISO

Further genes annotated to more specific terms (37):
Abr, Adra2a, Atp9a, Bcr, Braf, Cbarp, Ccr2, Cd300a, Cd84, Cdk5, Ceacam1, ENSRNOG00000063623, ENSRNOG00000066432, Fmr1, Foxf1, Gnai2, Hmox1, Il13ra2, Lgals5, Nckap1l, Notch1, Pou5f1, Ppp3ca, Prkn, Rab33b,
Rab7a, Rabgef1, Rap1a, Rap1b, Rest, RT1-CE5, Septin5, Spi1, Stxbp3, Syt4, Trim9, Vps4b
